Relations of Homo sapiens CLPTM1L in curated interaction databases, through Pathway Commons

CLPTM1L interacts with ADGRE5 (BioGRID) [PMID 33961781]; ADRB2 (IntAct/BioGRID) [PMID 28298427]; AKAP1 (BioGRID) [PMID 34079125]; ANLN (BioGRID) [PMID 31586073]; AQP3 (BioGRID) [PMID 33961781]; ARSL (BioGRID) [PMID 33961781]; ATP2A1 (BioGRID) [PMID 34079125]; ATP2A3 (BioGRID) [PMID 33961781]; BCAP31 (BioGRID) [PMID 34079125]; CALR3 (BioGRID) [PMID 34079125]; CALU (BioGRID) [PMID 34079125]; CANX (BioGRID) [PMID 35271311]; CCDC47 (BioGRID) [PMID 35271311]; CCNF (BioGRID) [PMID 36114006]; CD1B (BioGRID) [PMID 33961781]; CDC42 (BioGRID) [PMID 31871319]; CIT (BioGRID) [PMID 31586073]; COIL (BioGRID) [PMID 34079125]; CUL3 (BioGRID) [PMID 35563538]; DHFR2 (BioGRID) [PMID 34079125]; DNAJB11 (BioGRID) [PMID 33957083]; DNAJB12 (BioGRID) [PMID 33957083]; DNAJC30 (BioGRID) [PMID 33957083]; DNASE1L1 (BioGRID) [PMID 33961781]; DOT1L (BioGRID) [PMID 35850772].
CLPTM1L interacts with E2F4 (BioGRID) [PMID 35253629]; EFNA1 (BioGRID) [PMID 33961781]; EMC7 (IntAct/BioGRID) [PMID 22119785]; ERGIC2 (BioGRID) [PMID 34079125]; ESR1 (IntAct/BioGRID) [PMID 31527615]; ESR2 (BioGRID) [PMID 29509190]; EXD2 (BioGRID) [PMID 32877691]; GK (BioGRID) [PMID 21988832]; GPR182 (BioGRID) [PMID 33961781]; HLA-C (BioGRID) [PMID 33961781]; HLA-DRA (BioGRID) [PMID 33961781]; HSCB (IntAct/BioGRID) [PMID 28380382]; IFITM3 (IntAct/BioGRID) [PMID 30833792]; ISG15 (IntAct) [PMID 26259872]; ISLR (BioGRID) [PMID 33961781]; KCNF1 (IntAct/BioGRID) [PMID 32296183]; LMNB1 (BioGRID) [PMID 34079125]; LRRC31 (BioGRID) [PMID 33005030]; LRRC59 (BioGRID) [PMID 34079125]; MARCHF4 (BioGRID) [PMID 32614325]; MEN1 (BioGRID) [PMID 35850772]; MRPL47 (BioGRID) [PMID 22939629]; NCDN (BioGRID) [PMID 28561026]; NCSTN (IntAct/BioGRID) [PMID 26496610]; NDE1 (IntAct/BioGRID) [PMID 26496610].
CLPTM1L interacts with NIPAL1 (BioGRID) [PMID 33961781]; NOP56 (BioGRID) [PMID 34079125]; NPC1 (BioGRID) [PMID 33144569]; NR3C1 (BioGRID) [PMID 31182584]; NTRK1 (BioGRID) [PMID 25921289]; NUP155 (BioGRID) [PMID 34079125]; OTULINL (BioGRID) [PMID 31056421]; P2RY6 (IntAct/BioGRID) [PMID 30833792]; PANX1 (BioGRID) [PMID 34079125]; PDHA1 (BioGRID) [PMID 34079125]; PDIA4 (BioGRID) [PMID 34079125]; PEX3 (BioGRID) [PMID 34079125]; PIK3C3 (IntAct/BioGRID) [PMID 20562859]; PLEKHA4 (BioGRID) [PMID 31091453]; POMK (IntAct/BioGRID) [PMID 32707033]; PPP4C (IntAct/BioGRID) [PMID 26496610]; PRKN (BioGRID) [PMID 35256949, 35509820]; RNF139 (BioGRID) [PMID 32614325]; RNF4 (BioGRID) [PMID 29180619]; RPN1 (BioGRID) [PMID 32788342, 34079125]; RPN2 (BioGRID) [PMID 34079125]; RPS6KA2 (BioGRID) [PMID 31678930]; SEC61B (BioGRID) [PMID 34079125]; SFTPC (BioGRID) [PMID 33961781]; SLC15A3 (IntAct/BioGRID) [PMID 30833792].
CLPTM1L interacts with SPPL2B (BioGRID) [PMID 33961781]; SPTAN1 (BioGRID) [PMID 22939629]; STAU1 (BioGRID) [PMID 30948266]; STING1 (IntAct/BioGRID) [PMID 21903422]; SYNE3 (BioGRID) [PMID 34079125]; SYNGR1 (BioGRID) [PMID 33961781]; TCTN2 (IntAct/BioGRID) [PMID 26638075]; TCTN3 (IntAct/BioGRID) [PMID 26638075]; TGOLN2 (BioGRID) [PMID 35696571]; TMEM106B (BioGRID) [PMID 33545068]; TMPRSS4 (BioGRID) [PMID 34709727]; TRIM67 (BioGRID) [PMID 36215168]; TUBG1 (IntAct/BioGRID) [PMID 26496610]; UNC93B1 (IntAct/BioGRID) [PMID 21903422, 30833792]; UQCRQ (BioGRID) [PMID 22939629]; VAPA (BioGRID) [PMID 34079125]; VAPB (BioGRID) [PMID 33961781]; VIPR1 (BioGRID) [PMID 33961781]; VIRMA (BioGRID) [PMID 29507755]; VWA8 (BioGRID) [PMID 32877691]; ZBTB33 (IntAct/BioGRID) [PMID 26496610].